Disease: Seckel syndrome 2
Species: Homo sapiens
Database: Alliance of Genome Resources disease annotations
Description: A Seckel syndrome characterized by growth retardation, microcephaly with impaired intellectual development, and a characteristic facial appearance that has material basis in homozygous mutation in the RBBP8 gene on chromosome 18q11.
Identifier: DOID:0070013
Synonyms: bird-headed dwarfism 2; microcephalic primordial dwarfism 2; SCKL2; Seckel-type dwarfism 2
Parent terms: is a Seckel syndrome; is a microcephaly; is a Dwarfism
Evidence codes: IAGP association of genotype and phenotype

Associated genes (1):
- RBBP8 (RB binding protein 8, endonuclease): implicated, IAGP
